Organism: Homo sapiens
Source: miEAA, miRPathDB WikiPathways mature

microRNAs (11):
hsa-miR-105-5p, hsa-miR-494-5p, hsa-miR-181a-2-3p, hsa-miR-548an, hsa-miR-7114-5p, hsa-miR-125b-5p, hsa-miR-4710, hsa-miR-6820-5p, hsa-miR-192-5p, hsa-miR-28-5p, hsa-miR-127-3p

microRNA set: Fluoropyrimidine Activity
